microRNA: hsa-miR-138-5p (part 2 of 2)
Species: Homo sapiens
Database: DIANA-TarBase v9

Targets supported by HITS-CLIP, Microarrays, PAR-CLIP, continued:
- SYNCRIP (synaptotagmin binding cytoplasmic RNA interacting protein)
- SOX9 (SRY-box transcription factor 9)
- AAK1 (AP2 associated kinase 1)

Targets supported by HITS-CLIP, Microarrays, PAR-CLIP, qCLASH (3):
GORASP2, WWC1, RAD23B

Targets supported by HITS-CLIP, Microarrays, qCLASH (4):
CNOT9, DVL2, H2BC9, MYC

Targets supported by HITS-CLIP, Microarrays, qCLASH, qPCR (1):
COL4A1

Targets supported by HITS-CLIP, Microarrays, qPCR (3):
SLC20A1, HIF1A, EIF4EBP1

Targets supported by HITS-CLIP, PAR-CLIP (470):
AAR2, ABCA2, ACACA, ACLY, ACTB, ACTN1, ACTN4, ADAM17, ADAR, ADCY1, ADD2, ADGRL1, AFDN, AFF1, AFF4, AGAP1, AGFG1, AHCYL1, AMMECR1L, AMOT, ANKHD1-EIF4EBP3, ANTXR2, AP1G1, APBB2, APEX1,
APLP2, APP, APPBP2, ARHGAP45, ARHGEF10, ARID1B, ARID5B, ARK2N, ARL5B, ARL6IP5, ASCC2, ASXL1, ATF6B, ATF7IP, ATN1, ATP11A, ATP5F1A, ATP6V0A1, ATXN2, ATXN2L, AXL, BABAM2, BAZ2B, BBX, BICRA,
BLTP2, BPTF, BRD3, BUB3, C6orf62, CACNA2D2, CAD, CAMTA2, CAP1, CAPN2, CAPZB, CASC3, CBFA2T2, CBX6, CCDC124, CCDC88C, CCNK, CCT4, CD68, CDC42EP1, CDK12, CDV3, CELF1, CERS2, CERS6,
CHD3, CHD7, CHD9, CHTF8, CIC, CIT, CKAP5, CLIC4, CLSTN1, CNOT1, CNTNAP1, COL6A2, CORO1C, COX6B1, CPD, CPEB4, CRIM1, CRY2, CSNK2A3, CTNNB1, DAD1, DCBLD2, DCTN4, DDB1, DDOST,
DDX42, DENND1B, DENND5A, DGCR2, DHCR24, DHPS, DICER1, DIDO1, DLGAP4, DPYSL2, DR1, DST, DYSF, ECE1, EEF2, EEIG1, EHMT1, EIF1, EIF3A, EIF4G1, EIF4G2, ELL2, ELP3, EP300, EPHA4,
EPHB4, ESPL1, ETS1, FADS2, FAM120A, FAM168B, FAM171A2, FAM193B, FASN, FBXO21, FBXO33, FGFR1, FLII, FLNC, FNDC3B, FOXP1, FRYL, FYCO1, GABARAP, GANAB, GCC2, GFOD1, GLG1, GLUL, GMPPB,
GNAS, GNB1, GNB2, GPATCH8, GPBP1L1, GPC1, GPI, GSTP1, GTF3C1, H2BC12, H2BC3, HADHB, HBP1, HCFC1, HECTD1, HECTD4, HERC2, HIF1AN, HIVEP2, HPS6, HSPG2, HUWE1, IGF1R, ILF3, INCENP,
INO80D, INTS1, IQGAP1, IQSEC1, ITGA2, ITGA5, JADE1, JMY, JUP, KAT6A, KCTD5, KIAA0319L, KIAA1549, KIF13A, KIF5A, KIFBP, KLF12, KLHDC3, KMT2D, KPNA6, KRT8, LCOR, LCP1, LDLR, LGMN,
LMBR1, LMNB2, LNPEP, LRP1, LRRC41, LRRC8A, LTBP2, LTBP3, LUZP1, MACF1, MADD, MAP1B, MAP4, MAP7D1, MAPK3, MAPKBP1, MARCKS, MCL1, MCMBP, MECOM, MED13, MED13L, MEF2A, MICAL2, MICAL3,
MINK1, MLST8, MLXIP, MMAB, MON2, MRPS7, MSI2, MTCL1, MTUS1, MXI1, MYH10, MYH9, MYOF, NACC1, NACC2, NCKIPSD, NEMF, NEO1, NFAT5, NIN, NIPBL, NKRF, NLGN2, NOC2L, NOL4L,
NONO, NOTCH3, NPC1, NPTX2, NR1D1, NRBP1, NUFIP2, NUMA1, NUP153, NUP188, NUTF2, ONECUT2, OSBPL9, OSGIN2, OSMR, PACSIN1, PALM2AKAP2, PAM, PAPOLA, PBX3, PBXIP1, PCBP2, PCGF2, PCIF1, PCM1,
PDLIM1, PDLIM5, PDXK, PDZD8, PELI1, PEX19, PIGT, PIK3C2B, PITPNM2, PLA1A, PLEC, PLP2, PNPLA6, PPP1R12A, PPP2R3A, PPP6R1, PPTC7, PRDM2, PREX1, PRKACA, PRKDC, PRPF19, PRRC2A, PRRC2C, PSMC4,
PSMD8, PTAR1, PTBP1, PTGFRN, PTK2, PTPN23, PTPRF, PTPRG, PTPRZ1, PUM1, PURA, QRICH1, QSER1, R3HDM1, RAB10, RAB11FIP4, RAB2A, RAE1, RALGAPB, RAP1GDS1, RAPGEF6, RASD1, RBBP5, RBM26, RBM27,
RC3H1, RC3H2, RETREG3, RGP1, RHBDF2, RIC8A, RIF1, RNF10, RNF141, RNF19A, RNF213, ROBO1, RPF1, RPL4, RPRD1A, RREB1, RYR2, S100A16, SAP130, SCAF4, SCRN1, SDHB, SEC24B, SEC24C, SEL1L3,
SEMA3C, SEMA4C, SEPTIN9, SETD5, SEZ6L2, SF3B2, SF3B3, SF3B4, SGTA, SHMT2, SHOC2, SIPA1L1, SIPA1L3, SKI, SLAIN2, SLC16A1, SLC25A11, SLC2A3, SLC38A1, SLC3A2, SLC7A1, SMARCC1, SMG8, SMG9, SMPD4,
SNRPN, SNX19, SORT1, SP1, SPG11, SPIRE1, SPTBN1, SRCAP, SREBF2, SRM, SRR, SRRM1, SSH2, STIM1, SUPT6H, SURF4, TAF10, TAOK1, TARS1, TCF7L2, TENT4B, TIMM50, TIMP2, TKT, TLE3,
TLE5, TLN1, TM9SF4, TMED5, TMEM127, TMEM132A, TMEM209, TMEM248, TMEM8B, TNKS, TNPO3, TNRC18, TNRC6B, TP53INP1, TP53INP2, TPGS2, TRAK1, TRAM1, TRIM28, TRIM8, TRIO, TRRAP, TTLL5, TTN, TUBB,
UBA1, UBAP1, UBAP2, UBAP2L, UBE3A, UBE3B, UBN2, UBTD2, UHRF2, UPF1, USP21, USP22, USP37, VAPA, WARS1, WASF2, WBP11, WDR48, WDR7, WDR81, WEE1, WNK1, XRN1, YBX1, YLPM1,
YWHAH, ZBED4, ZBED6, ZBTB10, ZBTB4, ZDHHC20, ZFAND5, ZFHX3, ZFR, ZFYVE26, ZNF281, ZNF362, ZNF384, ZNF460, ZNF629, ZNF652, ZNF687, ZNF768, ZNRF2, ZSWIM6

Targets supported by HITS-CLIP, PAR-CLIP, qCLASH (26):
SRRM2, COPS3, MARK2, ANKRD17, UBR4, FOXK2, PRPF8, HM13, KPNB1, NFIX, NIBAN2, RFC1, ATP6AP1, TGM2, GNA11, NPC2, INPP5B, BHLHE40, ADNP, PTBP3, DYNC1H1, VCP, KMT2C, TJP1, KMT2A,
HIPK2

Targets supported by HITS-CLIP, Western Blot, qPCR (1):
- SUZ12 (SUZ12 polycomb repressive complex 2 subunit)

Targets supported by HITS-CLIP, qCLASH (42):
- FEM1C (fem-1 homolog C)
- SYNGR2 (synaptogyrin 2)
- PHC3 (polyhomeotic homolog 3)
- KLF6 (KLF transcription factor 6)
- FRMD5 (FERM domain containing 5)
- LRBA (LPS responsive beige-like anchor protein)
- FN1 (fibronectin 1)
- NUP88 (nucleoporin 88)
- ATG9A (autophagy related 9A)
- ZFP91 (ZFP91 zinc finger protein, atypical E3 ubiquitin ligase)
- RPL37 (ribosomal protein L37)
- MSL2 (MSL complex subunit 2)
- BMPR2 (bone morphogenetic protein receptor type 2)
- MED12 (mediator complex subunit 12)
- LYPLA1 (lysophospholipase 1)
- FBXO11 (F-box protein 11)
- KALRN (kalirin RhoGEF kinase)
- MYO1E (myosin IE)
- CTNNAL1 (catenin alpha like 1)
- WDR11 (WD repeat domain 11)
- EIF2S3 (eukaryotic translation initiation factor 2 subunit gamma)
- ANKHD1 (ankyrin repeat and KH domain containing 1)
- DCP1A (decapping mRNA 1A)
- EIF6 (eukaryotic translation initiation factor 6)
- DLST (dihydrolipoamide S-succinyltransferase)
- ARID2 (AT-rich interaction domain 2)
- TOP2B (DNA topoisomerase II beta)
- SF3B1 (splicing factor 3b subunit 1)
- NRDC (nardilysin convertase)
- JUNB (JunB proto-oncogene, AP-1 transcription factor subunit)
- NDUFA9 (NADH:ubiquinone oxidoreductase subunit A9)
- UFM1 (ubiquitin fold modifier 1)
- TOP2A (DNA topoisomerase II alpha)
- LGALS1 (galectin 1)
- ATAD5 (ATPase family AAA domain containing 5)
- ACADVL (acyl-CoA dehydrogenase very long chain)
- FCHO2 (FCH and mu domain containing endocytic adaptor 2)
- LAPTM4B (lysosomal protein transmembrane 4 beta)
- H2BC4 (H2B clustered histone 4)
- IPO7 (importin 7)
- TLE1 (TLE family member 1, transcriptional corepressor)
- ARHGEF40 (Rho guanine nucleotide exchange factor 40)

Targets supported by HITS-CLIP, qPCR (1):
- CDH2 (cadherin 2)

Targets supported by Luciferase Reporter Assay (3):
ROCK2, SLC45A3, TERT

Targets supported by Luciferase Reporter Assay, Microarrays, PAR-CLIP, qPCR (1):
- RHOC (ras homolog family member C)

Targets supported by Luciferase Reporter Assay, Microarrays, Western Blot, qPCR (1):
BLCAP

Targets supported by Luciferase Reporter Assay, PAR-CLIP, Western Blot (1):
- CSE1L (chromosome segregation 1 like)

Targets supported by Microarrays (212):
ACD, ADAMTS12, AKR1B1, ANKRD10, ARHGEF28, ARHGEF9, ARID3B, BAG1, BNC1, BRI3BP, BUB1B, C11orf24, CABLES2, CABYR, CBX5, CCL20, CCNA2, CDA, CDC7, CDCA2, CDCA7L, CDH11, CDKN3, CDS1, CDT1,
CENPH, CENPI, CENPO, CITED4, CLDN1, CLEC2B, CSPG4, CSRP2, CTHRC1, CXCL2, CXCL8, CYP24A1, DCP1B, DEPDC1B, DESI2, DHFR, DIPK2A, DNA2, DPP4, DRC9, DUSP10, E2F8, ELOA, EMP2, EREG,
ESCO2, EXO1, EXOSC5, FAM111A, FAM111B, FAM222B, FANCI, FDPS, FGFBP1, FGFR2, FHL2, FOXM1, FOXRED2, FREM2, FRMD4A, FRRS1, FSCN1, FST, FUS, GAS2L3, GMCL1, GOLM2, GZF1, H1-2, H1-3,
H1-4, H2AC20, H2AC21, H2BC10, H2BC7, H3C11, H4C13, H4C5, HAUS1, HAVCR1, HELLS, HINT2, HMGB1, HMMR, HOXB6, HSD17B2, HSPBAP1, ICAM1, IER3, IL1RN, IL20RB, IL24, IL36G, IL6R, ING1,
INHBA, IQGAP2, ISOC1, KDELR2, KIF15, KLF5, KNL1, KNTC1, LAD1, LBR, LMO4, LRR1, LSM1, LTB, MAD2L1, MAML1, MAOB, MAP2K7, MCM6, MCM7, MCM8, ME2, MEIS2, MICB, MKRN2,
MLH1, MMP9, MNS1, MOGAT1, MRPL24, MTRFR, N4BP1, NAALADL2, NCAPG, NCAPH, NDC80, NEIL3, NEMP1, NGF, NIBAN1, NIFK, NINJ1, NR1H4, NREP, NRG1, NUSAP1, OPN3, OSTC, PACSIN2, PALMD,
PAPSS2, PBX1, PCDHB14, PCNA, PHF19, PMF1, POLA1, PPP1R15A, PRC1, PRKACB, PRR14, PTGS2, PTPN2, RAB11FIP1, RAD51AP1, RAD9A, RERGL, RFC4, RFC5, RLIG1, RMI1, RNASE7, RTN4IP1, SAMD13, SERINC2,
SH3RF2, SHISA2, SKP2, SLC12A2, SLC16A2, SLC37A2, SLC43A3, SLC7A6, SLFN11, SNX10, SNX18, ST3GAL1, STAMBPL1, STC2, STIL, STK17A, TERF2, TGFB1, TGIF1, TMEM154, TMEM38B, TOB1, TP53RK, TPX2, TRIB1,
TRIP13, TROAP, UIMC1, ULBP2, UNG, VEPH1, WDR76, ZBED2, ZIC2, ZNF398, ZP4, ZYX

Targets supported by Microarrays, PAR-CLIP (22):
- TICRR (TOPBP1 interacting checkpoint and replication regulator)
- ZNF385A (zinc finger protein 385A)
- SH2B3 (SH2B adaptor protein 3)
- MKI67 (marker of proliferation Ki-67)
- PAXIP1 (PAX interacting protein 1)
- PHLDA1 (pleckstrin homology like domain family A member 1)
- NCAPD2 (non-SMC condensin I complex subunit D2)
- RRM2 (ribonucleotide reductase regulatory subunit M2)
- PLAU (plasminogen activator, urokinase)
- NSFL1C (NSFL1 cofactor)
- LMNB1 (lamin B1)
- EIF4EBP2 (eukaryotic translation initiation factor 4E binding protein 2)
- ZFP36L1 (ZFP36 like 1 zinc finger CCCH-type)
- BCL2 (BCL2 apoptosis regulator)
- MCM4 (minichromosome maintenance complex component 4)
- CREBBP (CREB binding lysine acetyltransferase)
- ERRFI1 (ERBB receptor feedback inhibitor 1)
- TK1 (thymidine kinase 1)
- TMPO (thymopoietin)
- PPP1R10 (protein phosphatase 1 regulatory subunit 10)
- PGD (phosphogluconate dehydrogenase)
- PRR11 (proline rich 11)

Targets supported by Microarrays, PAR-CLIP, Western Blot, qPCR (1):
- PANX2 (pannexin 2)

Targets supported by Microarrays, PAR-CLIP, qCLASH (2):
MOB1A, PXN

Targets supported by Microarrays, Western Blot (2):
BTG2, TXNIP

Targets supported by Microarrays, Western Blot, qCLASH (1):
- GADD45A (growth arrest and DNA damage inducible alpha)

Targets supported by Microarrays, Western Blot, qPCR (1):
EFNA1

Targets supported by Microarrays, qCLASH (7):
- LIN52 (lin-52 DREAM MuvB core complex component)
- DMKN (dermokine)
- FOSL1 (FOS like 1, AP-1 transcription factor subunit)
- H3C7 (H3 clustered histone 7)
- NOTCH2 (notch receptor 2)
- KIF4A (kinesin family member 4A)
- CCND1 (cyclin D1)

Targets supported by Microarrays, qPCR (2):
CLNS1A, TUSC2

Targets supported by PAR-CLIP (855):
SDC1, RAC2, GIT1, MARVELD1, USP10, POLR2A, IL21R, CARM1, AKIRIN1, FKBP15, PTTG1IP, NUCLEOLIN, RAB3GAP1, CTSA, TMEM109, ZBTB20, MARCHF10, CGN, ZFYVE28, SLC71A2, UNC45A, FBXO42, NHERF2, ITPR3, PARP10,
NFE2L1, DCTN5, ZFP41, ZBTB5, LRP6, SGSH, PRKCSH, TUBGCP3, UBB, SIGMAR1, NOL11, APOOL, GPCPD1, KPNA2, SLC25A6, CRYBG1, DNAJA3, PYGO2, TMEM131, HGSNAT, LRP10, CD99L2, PARP11, MYO1C, GBF1,
SQSTM1, AQR, GGA2, SOS2, IRF8, MED10, BCL9L, TSEN2, SEC61A1, GLIS2, SMARCD1, ASXL2, PLSCR3, PAICS, ERCC3, LARS2, PRKAR1B, KRT39, SPPL3, PAFAH1B2, EEF1A2, CANX, SHOX2, RNF38, ANKRD39,
SEMA7A, MYO18A, RIMOC1, CPEB2, CCN1, TPGS1, ZNF439, ANKIB1, BTN2A1, CRK, RAB3IL1, MAVS, TMEM147, TAOK2, PSMA1, CKB, PTK7, ATP5MF, NUDCD3, CSNK2A1, RAB8A, MRPS25, ATG4D, PSRC1, NSD2,
ZKSCAN2, ANP32A, RHOA, RAB14, DHRS11, RHOB, RPS6KA1, HDAC9, ZNF827, NKX2-1, ELMOD2, DHX32, SMIM33, MMD, SLC44A1, MRFAP1, SETD2, FKRP, MAP3K2, ZNF23, LSM14B, SLC39A10, METTL13, PTPN14, CUEDC1,
KCTD20, THAP4, WDR26, LIFR, EP400, SNAP29, NEK8, AMOTL1, PITPNM1, ZFP64, RPL8, ZNF678, SAPCD2, CD81, XPO4, KIN, DAZAP2, SOX4, NCOR1, WNT7B, ZNF770, GLE1, DAG1, PUSL1, LATS2,
MKNK2, SCAF1, PROCR, PLCXD1, SH3GL1, BTBD7, USP36, LETM1, DNAJB6, XBP1, DDX5, ZDHHC8, TACC2, ELF1, SOCS7, DSE, DEPDC4, TPBG, PFAS, ASF1A, EHBP1, ELAVL1, SACS, POMGNT2, NFKB1,
SMIM7, DELE1, OSBPL2, TEAD3, RHPN2, ADPGK, CAMSAP1, ATAT1, GNL3L, C6orf136, PARD3, USP5, HDGF, ZMIZ1, SLC9A8, STT3A, DCAF5, WDFY4, RDX, TSLIG3A, TWNK, SH3TC1, ZNF217, HYOU1, TMEM94,
TMEM63A, TPRA1, ITGA3, RNF11, VCL, HMGXB3, PYCR1, DCAF11, PTPRS, BRD2, BAZ1B, HAUS3, G6PC3, SERPINB6, WASL, LONP1, JADE2, ENSG00000248751, PLXND1, CDCA5, TCF7, TBC1D5, KEAP1, ZNF850, ALDH9A1,
LAMA5, ZIC1, CNN3, LAMTOR1, MOCS2, KAT2A, OPA3, TIMP1, INO80, ATF7, EHMT2, RALY, MEX3B, RNF126, RPL11, NKIRAS1, EIF5, AHI1, SYNE3, CTSD, POLE, FZD8, FBRS, OR4K2, CDK16,
G6PD, ARL6IP4, COA4, PLK3, SZT2, NUMB, RTCA, TMC4, LATS1, SAMD8, PPP3CB, S100A10, KMT2B, FHIP2A, FBRSL1, ZER1, ZDHHC12, GTF2F1, PRPF38A, SNX21, C19orf47, GPR108, TCN2, IL4R, LPCAT1,
DUSP2, EFNB1, CHST11, CLTB, HOXC4, SLC9A7, C5orf15, PHLDB1, NUP210, PSMD3, TMEM123, YARS1, PKN2, STXBP1, TRAPPC1, ZNF140, RELA, SBF1, USP50, STING1, SRGAP2, H6PD, UBE2E1, RHOBTB3, CD48,
RTN4RL2, SAMD4B, SLC39A3, KDELR1, KANSL3, MGAT5, BCAT2, MYO19, SNX1, SLC25A1, LMO7, CNGB1, FNBP1, CAVIN1, ZFPL1, NOB1, CTCF, LOC114841035, EDIL3, USP34, H2AC14, MYADM, ZNF791, ABI1, NUP42,
UBFD1, HAPSTR1, FOSL2, AKT2, TMBIM6, IMPDH2, MAP3K9, MYRF, TPD52L2, TMEM184B, TRAF4, MEN1, RAD54L2, CSNK1G3, TUBA1B, AARS1, ACTR3B, TSPYL1, P2RY6, FNBP1L, TFDP1, OAZ1, FLOT2, SLC48A1, MYH11,
PIAS1, CBX2, ZNF318, HGS, NACA, NFKBIA, ACVR1B, SLC38A12, INIP, SLC35A1, RFX5, MYPOP, CBX4, CBR1, SMG5, MSN, EXOC8, GDAP2, ARFGEF2, BACH1, HDHD5, KDM5C, APOL2, PPP1R12C, PANK3,
THRAP3, SLC35H1, JMJD6, SSR2, HIBADH, POU2AF1, POM121, MRPL10, BMP2K, SUGP2, ZNF711, MYL9, CHST3, JMJD1C, SPHKAP, MACC1, CTDSP2, JAG2, CNPY3, POM121C, SMAD3, PABIR1, FNDC3A, PITPNM3, DGKG,
MTCH2, ACTL6A, ESYT2, DENND1A, DMAC2, RBBP8, ARHGAP23, CPSF6, CCT3, SLC4A2, EPSTI1, NIPSNAP1, SLC37A4, BAG3, AGAP3, SLC35F6, CERT1, SENP5, TMEM259, ERO1A, DNAJC6, ERBIN, SAMD4A, ERGIC2, SUN2,
NUCB1, RPS15, DNAJC8, IKZF2, NBEAL2, CEP170B, PARP1, SP2, PELP1, CIZ1, ZNF416, POFUT3, RPL37A, KLF13, KCNAB2, CDCP1, PTER, TSPAN17, SNTB2, THEM6, TTC9C, TP53, CACUL1, UHMK1, GCLM,
SGPP2, TEX15, SMG1, DCLRE1C, WAS, CCDC43, RTL8A, IQGAP3, ZBTB21, DBNDD1, SMG6, FOXJ3, EPHA2, PLAGL1, PXK, ZNF420, TAX1BP3, GSE1, PAXX, DCAF16, PRR12, MIF4GD, ZNF274, UBL7, SMAD5,
NECTIN1, TRIL, RAB5C, NUDT4, ZNF12, HIC2, SMAD9, TMEM135, TRIM26, RPL19, UBIAD1, SCMH1, TECR, NBDY, SYNPO, ENSG00000255730, PHACTR4, ALMS1, PSMF1, COL4A2, ARPP19, OS9, LTAP1, HNF1B, TJP2,
SIN3B, FAM222A, ERBB2, PSME1, CLEC16A, AREL1, SUSD3, MT-CO1, OASL, G3BP2, CSF1, SLC10A3, KCTD8, FBXL18, PRDX6, TRAF7, MISP, PPP2CA, USP16, UBE2C, TGFBI, CFAP97, H2AC17, POLR3A, STXBP2,
SRP54, CCDC47, RUSC2, LRP2BP, NNMT, SH3BP5L, CXCL16, PRMT5, EPHX1, MED1, SLC44A2, MRPL37, RIPK2, DNAJC5, CCDC117, KANK2, TMEM161A, TPRKB, H2AJ, SMYD4, PLD6, SAE1, HNRNPC, HNRNPA2B1, STAT6,
KIF5B, DOCK5, NF2, SRP68, LAMB2, TRMT61A, CNOT4, MEF2D, TOM1L1, DAXX, ALG12, TCIRG1, NRIP1, PPP1R9A, NOL10, CS, LRRC58, SCD, RPA1, ZBTB43, SGPP1, GATAD2A, CTNNA1, SLC16A3, CCT5,
ZNF609, CARD19, NBEAL1, TAF9, SEMA4B, NHSL3, GNA13, BCR, MST1R, MAMLD1, SLC35A4, ACO2, NCLN, SETD1A, SCAND1, CREBRF, ANKRD9, SDE2, BCORL1, GTF2H4, PLK1, MYO3B, BCL11A, ARPIN, VPS36,
DHX30, SLC19A1, BUD31, TSC22D3, CXXC1, MAZ, BCL10, TNIP1, ABCC1, MYO9B, GTPBP10, DMTN, SERP1, LGALS3BP, SERTAD2, NSD1, ADCY6, SNX33, UBE2Z, TRIM41, AP1S2, AHNAK, CLDND1, AVL9, IPO11,
UTP4, ZNF451, NFKBIE, HEXA, MYBPH, ADCK2, ANKRD52, AGPAT5, KIF18B, POLM, GOSR2, NUP58, NPNT, ODF2, EIF4A3, CEBPB, ZC3H7B, ACTG1, CCDC6, MYO1G, PGRMC2, SLC39A9, CDC50A, KRT76, SND1,
RERE, EGFR, ARHGAP1, ENSG00000282988, SARAF, FLNB, COX10, CHCHD10, POLR2C, MCRS1, UBE2Q1, HYCC1, RBM42, ANAPC5, EFTUD2, KHSRP, STRN4, GNG2, EAF1, DAZAP1, ACTR2, COX8A, MIIP, ZNF292, CUEDC2,
UBR5, GAREM1, SDC3, CD274, HSPA8, CACTIN, GTF3C5, DONSON, HNRNPA0, HOXA1, KIF1C, DIAPH1, LARP1, KDM7A, GPR176, PSMD2, ARHGAP30, AKT1S1, RNF111, NSD3, ZFP90, TSPAN9, CEP295, BCAP29, SLC22A25,
RINT1, PNP, MRTFA, LSR, SEC23IP, RAB2B, MIDEAS, PLEKHB2, FBXL19, CFL2, SERPINA1, ELOVL6, IKZF3, SP4, SLC39A14, ERLEC1, PKLR, GALNT2, UBE2O, GIPC1, PAPPA, PSMD12, CRTC2, RBM28, HDLBP,
RYK, ESYT1, EPN1, DYNC2I2, SAP18, ZNF730, EFHD2, TCF4, ZNF467, MMP14, POLR1D, CDC50B, DEXI, CUX1, INTS3, RPL10A, SH3KBP1, ZNF431, CLDN12, PIEZO1, CCNI, AJUBA, ACE, PREB, GARRE1,
USP32, SUPT5H, CEP192, IRF4, ITPK1, ENTREP3, SGPL1, RGS3, ABI3BP, EIF5A, NF1, DOCK1, CEP131, L3MBTL3, EBF3, GDF11, ZNF710, TBC1D9B, SLC9A1, RHOG, DCAF7, FAM76B, GRAMD1A, FAM32A, RASSF5,
EZR, CCNT1, MAPK1, CACNB3, VEGFB, ASPH, WWP2, MAP3K20, CBL, ST3GAL2, MFGE8, ZDHHC16, RUNX3, DDX6, STMP1, SLAMF1, DNAJC13, TNRC6A, DVL3, MYORG, CNOT12, SUSD2, SNU13, BRWD1, TSPAN3,
TMEM222, OTUD4, ERF, ENSG00000254692, PLPPR2, PPP4R3A, MDM2, PARP4, DDX49, IFI30, SPEN, ADGRE5, MRPS12, ZCCHC2, ARHGAP19, ENSG00000283765, CCN5, ZBTB22, AHNAK2, NOTCH1, H3-3B, RCCD1, ARHGEF11, ZMAT2, FYN,
CDKN1B, HNRNPF, FMNL3, DLG3, FCHSD2, SEPTIN2, ZNF423, ABCF1, TMEM214, DAGLA, SLC7A5, NCOA6, KREMEN1, PHF1, RTN3, MDC1, EPS8, HMOX2, ZNF646, CELSR1, UBTF, RPL32, PLXNB1, JAGN1, ZDHHC18,
NEDD4L, DRAP1, RABEPK, TASOR2, COX11

Targets supported by PAR-CLIP, qCLASH (23):
AGRN, ARPC2, BAZ2A, CCDC9B, CDCA8, EEF1G, EPS15L1, FEM1B, FLNA, HASPIN, IGF2BP2, LRRC40, MCM5, MT-ATP6, MT-ND5, NFIC, PNPLA2, POLR1A, RBMS2, RLF, SNX27, TXLNA, UNC13D

Targets supported by Western Blot, qPCR (1):
- SNAI2 (snail family transcriptional repressor 2)

Targets supported by qCLASH (84):
- RSAD1 (radical S-adenosyl methionine domain containing 1)
- CCN2 (cellular communication network factor 2)
- ABRAXAS2 (abraxas 2, BRISC complex subunit)
- COBLL1 (cordon-bleu WH2 repeat protein like 1)
- PPIAL4A (peptidylprolyl isomerase A like 4A)
- ATG2B (autophagy related 2B)
- SEC13 (SEC13 homolog, nuclear pore and COPII component)
- PAPOLG (poly(A) polymerase gamma)
- FBXW4 (F-box and WD repeat domain containing 4)
- HSPH1 (heat shock protein family H (Hsp110) member 1)
- ST6GALNAC4 (ST6 N-acetylgalactosaminide alpha-2,6-sialyltransferase 4)
- STK25 (serine/threonine kinase 25)
- H4C3 (H4 clustered histone 3)
- HIVEP1 (HIVEP zinc finger 1)
- SLC26A6 (solute carrier family 26 member 6)
- ALG3 (ALG3 alpha-1,3- mannosyltransferase)
- INTS13 (integrator complex subunit 13)
- CORO1B (coronin 1B)
- DDX41 (DEAD-box helicase 41)
- XRN2 (5'-3' exoribonuclease 2)
- MAPKAPK5 (MAPK activated protein kinase 5)
- HNRNPA1 (heterogeneous nuclear ribonucleoprotein A1)
- EBPL (EBP like)
- TOGARAM1 (TOG array regulator of axonemal microtubules 1)
- CHMP4C (charged multivesicular body protein 4C)
- BRK1 (BRICK1 subunit of SCAR/WAVE actin nucleating complex)
- POMP (proteasome maturation protein)
- GNAI3 (G protein subunit alpha i3)
- ARRDC3 (arrestin domain containing 3)
- TPT1 (tumor protein, translationally-controlled 1)
- MT-ND2 (mitochondrially encoded NADH dehydrogenase 2)
- LMCD1 (LIM and cysteine rich domains 1)
- MT-ND4 (mitochondrially encoded NADH dehydrogenase 4)
- NOC3L (NOC3 like DNA replication regulator)
- TUBG1 (tubulin gamma 1)
- TGFBR2 (transforming growth factor beta receptor 2)
- FTL (ferritin light chain)
- MATCAP2 (microtubule associated tyrosine carboxypeptidase 2)
- MBLAC2 (metallo-beta-lactamase domain containing 2)
- GLO1 (glyoxalase I)
- BAG6 (BAG cochaperone 6)
- RPLP0 (ribosomal protein lateral stalk subunit P0)
- GAPDH (glyceraldehyde-3-phosphate dehydrogenase)
- LRCH1 (leucine rich repeats and calponin homology domain containing 1)
- FAAP100 (FA core complex associated protein 100)
- PPFIA1 (PPFI scaffold protein A1)
- SASH1 (SAM and SH3 domain containing 1)
- NUAK2 (NUAK family kinase 2)
- ST13 (ST13 Hsp70 interacting protein)
- IGFN1 (immunoglobulin like and fibronectin type III domain containing 1)
- PPT1 (palmitoyl-protein thioesterase 1)
- CREB3L2 (cAMP responsive element binding protein 3 like 2)
- KPNA4 (karyopherin subunit alpha 4)
- HJURP (Holliday junction recognition protein)
- DNAJC10 (DnaJ heat shock protein family (Hsp40) member C10)
- MON1B (MON1 vesicular trafficking associated B)
- WWC2 (WW and C2 domain containing 2)
- CLTC (clathrin heavy chain)
- ZNF282 (zinc finger protein 282)
- DTD1 (D-aminoacyl-tRNA deacylase 1)
- TMEM106C (transmembrane protein 106C)
- BRWD3 (bromodomain and WD repeat domain containing 3)
- RAB35 (RAB35, member RAS oncogene family)
- MAP3K3 (mitogen-activated protein kinase kinase kinase 3)
- CCT2 (chaperonin containing TCP1 subunit 2)
- SP100 (SP100 nuclear body protein)
- FTH1 (ferritin heavy chain 1)
- MGAT4B (alpha-1,3-mannosyl-glycoprotein 4-beta-N-acetylglucosaminyltransferase B)
- LSM14A (LSM14A mRNA processing body assembly factor)
- AGGF1 (angiogenic factor with G-patch and FHA domains 1)
- GSPT1 (G1 to S phase transition 1)
- TOMM34 (translocase of outer mitochondrial membrane 34)
- MT-CO3 (mitochondrially encoded cytochrome c oxidase III)
- SIX1 (SIX homeobox 1)
- CASTOR2 (cytosolic arginine sensor for mTORC1 subunit 2)
- ITGB5 (integrin subunit beta 5)
- SLC35F5 (solute carrier family 35 member F5)
- IGFBP3 (insulin like growth factor binding protein 3)
- RNPS1 (RNA binding protein with serine rich domain 1)
- PLEKHA7 (pleckstrin homology domain containing A7)
- MRPL42 (mitochondrial ribosomal protein L42)
- ARRDC4 (arrestin domain containing 4)
- RPN2 (ribophorin II)
- SDHC (succinate dehydrogenase complex subunit C)

Targets supported by qPCR (3):
- MMP3 (matrix metallopeptidase 3)
- PLEK2 (pleckstrin 2)
- SERPINE1 (serpin family E member 1)
